# Skin cancer

Organism: Homo sapiens
Source: Enrichr library PheWeb 2019
Set type: genes mapped to variants associated with a trait
Resource: http://pheweb.sph.umich.edu/

Genes (86):
DEF8 TCF25 DRC4 CLSTN1 DYNLRB1 NRG3 BPIFA2 ANKRD11 DHRS7B CENPBD1P DPEP1 RP4-734P14.4 NCOA6 PIGU ZNF276 SPIRE2 EXOC2 SLC45A2 UST BPIFB3 VPS9D1 RALY CDK5RAP1 CDK10 GDF5
CHMP1A FGFR2 CBFA2T2 MPZ CPNE7 BPIFB6 ARL4A ZNF343 EDEM2 PLCB4 CYTIP CBFA2T3 PARD3 BMP2 NFS1 SNTA1 BPIFB1 KIF5B TYR FSCB LZTS1 FANCA NUP85 DBNDD1 MYOM2
ITCH RPL13 DDTL TAX1BP1 DGKG TRPC4AP MMP24 SPATA8 HSD17B2 ZNF341 KCNIP4 IRF4 PRDM7 JAZF1 NCAM2 PAQR3 SPATA33 SPATA2L EXOC1 CDH4 TUBB3 ENSG00000198211 MYH7B MC1R MAGEB2
ATOH8 UQCC1 RBFOX1 ASIP CAMK1G CHMP4B BPIFB2 NOX4 ST3GAL5 ITGA11 SPG7
